# 48 genes are selected from gene expression experiment in developing mouse brain

Organism: Homo sapiens
Source: Enrichr library Enrichr Users Contributed Lists 2020
Set type: gene lists contributed by users
Resource: https://maayanlab.cloud/Enrichr

Genes (41):
- ADNP (activity dependent neuroprotector homeobox)
- CDH11 (cadherin 11)
- CNTN2 (contactin 2)
- CNTN3 (contactin 3)
- CSF1R (colony stimulating factor 1 receptor)
- CSNK1D (casein kinase 1 delta)
- CTNNB1 (catenin beta 1)
- DAB1 (DAB adaptor protein 1)
- DBI (diazepam binding inhibitor, acyl-CoA binding protein)
- DDX5 (DEAD-box helicase 5)
- DPYSL5 (dihydropyrimidinase like 5)
- EBF3 (EBF transcription factor 3)
- ELK1 (ETS transcription factor ELK1)
- ENC1 (ectodermal-neural cortex 1)
- ENG (endoglin)
- EPHB1 (EPH receptor B1)
- EVL (Enah/Vasp-like)
- FGF1 (fibroblast growth factor 1)
- FOXP2 (forkhead box P2)
- FSTL1 (follistatin like 1)
- HMGB3 (high mobility group box 3)
- ID4 (inhibitor of DNA binding 4)
- IL6ST (interleukin 6 cytokine family signal transducer)
- KLF7 (KLF transcription factor 7)
- LMO3 (LIM domain only 3)
- MARCKSL1 (MARCKS like 1)
- MEST (mesoderm specific transcript)
- MYH9 (myosin heavy chain 9)
- NCOR1 (nuclear receptor corepressor 1)
- NFIB (nuclear factor I B)
- NNAT (neuronatin)
- ONECUT3 (one cut homeobox 3)
- PLXNA3 (plexin A3)
- PTEN (phosphatase and tensin homolog)
- SNCG (synuclein gamma)
- SOX12 (SRY-box transcription factor 12)
- SREBF2 (sterol regulatory element binding transcription factor 2)
- TGFBR3 (transforming growth factor beta receptor 3)
- TRIB2 (tribbles pseudokinase 2)
- USF1 (upstream transcription factor 1)
- USF2 (upstream transcription factor 2, c-fos interacting)
